microRNA set: GO0009725 response to hormone stimulus
Species: Mus musculus
Database: miEAA, miRWalk GO mature

microRNAs (14):
mmu-let-7b-5p, mmu-miR-101a-3p, mmu-miR-124-3p, mmu-miR-133a-3p, mmu-miR-149-5p, mmu-miR-19b-3p, mmu-miR-1a-3p, mmu-miR-26a-5p, mmu-miR-301b-3p, mmu-miR-324-3p, mmu-miR-340-5p, mmu-miR-362-5p, mmu-miR-541-5p, mmu-miR-709
